Melanocarpus albomyces: curated Gene Ontology annotations
Source: UniProt-GOA
Evidence codes: IDA direct assay; TAS traceable author statement

cellulose catabolic process (biological process, GO:0030245)
- LAC1 (Laccase-1): involved in, TAS PMID:15474046

copper ion binding (molecular function, GO:0005507)
- LAC1: enables, IDA PMID:12118243

hydroquinone:oxygen oxidoreductase activity (molecular function, GO:0052716)
- LAC1: enables, IDA PMID:12111146

extraorganismal space (cellular component, GO:0043245)
- LAC1: located in, IDA PMID:12111146
